# bullous congenital ichthyosiform erythroderma

Organism: Homo sapiens
Source: Rat Genome Database disease ontology annotations
Evidence codes: EXP inferred from experiment; IAGP association of genotype and phenotype; ISS sequence or structural similarity

An ichthyosis characterized by congenital erythema and widespread skin blistering, blisters develop into gray hyperkeratoses with a lichenified appearance, and that has material basis in heterozygous mutation in the KRT2 gene on chromosome 12q13.

Genes annotated directly (2):
- KRT1 (keratin 1): IAGP from ClinVar; IAGP from ClinVar PMID:16361731; IAGP from ClinVar PMID:25741868; 1 more
- KRT2 (keratin 2): EXP from CTD; IAGP from ClinVar; IAGP from OMIM; 3 more

Identifier: DOID:0060877
Synonyms: bullous type ichthyosis; bullous type ichthyosis of Siemens; bullous type of ichthyosis; IBS; ichthyosis bullosa of Siemens; Siemens ichthyosis bullosa
Parent terms: is a autosomal dominant disease; is a ichthyosis; is a Genetic Skin Diseases
